# TG(22:5(7Z,10Z,13Z,16Z,19Z)/20:3(5Z,8Z,11Z)/22:6(4Z,7Z,10Z,13Z,16Z,19Z))

Organism: Homo sapiens
Source: Harmonizome dataset HMDB Metabolites of Enzymes
Set type: metabolite
Association: protein-metabolite associations by manual literature curation
Measurement: association by literature curation

Genes (34):
- APOA1 (apolipoprotein A1)
- APOA4 (apolipoprotein A4)
- APOA5 (apolipoprotein A5)
- APOB (apolipoprotein B)
- APOC3 (apolipoprotein C3)
- APOE (apolipoprotein E)
- CD36 (CD36 molecule (CD36 blood group))
- CEL (carboxyl ester lipase)
- CES1 (carboxylesterase 1)
- CETP (cholesteryl ester transfer protein)
- CPT1A (carnitine palmitoyltransferase 1A)
- CPT1B (carnitine palmitoyltransferase 1B)
- CPT2 (carnitine palmitoyltransferase 2)
- DGAT1 (diacylglycerol O-acyltransferase 1)
- DGAT2 (diacylglycerol O-acyltransferase 2)
- LIPA (lipase A, lysosomal acid type)
- LIPC (lipase C, hepatic type)
- LIPE (lipase E, hormone sensitive type)
- LIPF (lipase F, gastric type)
- LIPG (lipase G, endothelial type)
- LPL (lipoprotein lipase)
- MGLL (monoglyceride lipase)
- MOGAT1 (monoacylglycerol O-acyltransferase 1)
- MOGAT2 (monoacylglycerol O-acyltransferase 2)
- MOGAT3 (monoacylglycerol O-acyltransferase 3)
- MTTP (microsomal triglyceride transfer protein)
- P4HB (prolyl 4-hydroxylase subunit beta)
- PLB1 (phospholipase B1)
- PNLIP (pancreatic lipase)
- PNLIPRP1 (pancreatic lipase related protein 1)
- PNLIPRP2 (pancreatic lipase related protein 2 (gene/pseudogene))
- PNPLA3 (patatin like domain 3, 1-acylglycerol-3-phosphate O-acyltransferase)
- PNPLA4 (patatin like domain 4, phospholipase and triacylglycerol lipase)
- SLC27A1 (solute carrier family 27 member 1)

Link: http://www.hmdb.ca/metabolites/HMDB55841
